Organism: Mus musculus
Source: MSigDB 2026.2.Mm, GO biological process

Members (6):
Bcl2l13, Ednra, Klk1b1, Naglu, Ryr2, Smad4

Gene list: GOBP_LEFT_VENTRICULAR_CARDIAC_MUSCLE_TISSUE_MORPHOGENESIS
left ventricular cardiac muscle tissue morphogenesis
Exact source: GO:0003220
